Organism: Drosophila melanogaster
Source: FlyBase phenotype annotations (phenotypic class, or the anatomical structure affected)

Genes whose perturbation gives this phenotype (1):
- cac (cacophony): cac<TS2> (conditional ts) PMID:10864946

Phenotype: intracoxal lateral levator muscle
